Organism: Homo sapiens
Source: MSigDB 2026.2.Hs, Reactome pathways

Members (338):
AAAS, ABCE1, ACTB, ACTG1, ADAR, ARIH1, ATF6, B2M, BECN1, BST2, CAMK2A, CAMK2B, CAMK2D, CAMK2G, CASP1, CD44, CDK1, CENPS, CENPX, CHUK, CIITA, CUL1, DHX9, DNAJC3, DUS2,
EGR1, EIF1AX, EIF2AK2, EIF2AK3, EIF2S1, EIF2S2, EIF2S3, EIF3A, EIF3B, EIF3C, EIF3D, EIF3E, EIF3F, EIF3G, EIF3H, EIF3I, EIF3J, EIF3K, EIF3L, EIF3M, EIF4A1, EIF4A2, EIF4A3, EIF4E, EIF4E2,
EIF4E3, EIF4G1, EIF4G2, EIF4G3, FAAP100, FAAP20, FAAP24, FANCA, FANCB, FANCC, FANCE, FANCF, FANCG, FANCL, FANCM, FAU, FCGR1A, FCGR1BP, FKBP5, FLNA, FLNB, FNTA, FNTB, FURIN, GBP1,
GBP2, GBP3, GBP4, GBP5, GBP6, GBP7, HERC5, HLA-A, HLA-B, HLA-C, HLA-DPA1, HLA-DPB1, HLA-DQA1, HLA-DQA2, HLA-DQB1, HLA-DQB2, HLA-DRA, HLA-DRB1, HLA-DRB3, HLA-DRB4, HLA-DRB5, HLA-E, HLA-F, HLA-G, HLA-H,
HSPA1A, HSPA1B, HSPA1L, HSPA2, HSPA5, HSPA8, ICAM1, IFI27, IFI30, IFI35, IFI44, IFI44L, IFI6, IFIH1, IFIT1, IFIT2, IFIT3, IFIT5, IFITM1, IFITM2, IFITM3, IFNA1, IFNA10, IFNA14, IFNA16,
IFNA17, IFNA2, IFNA21, IFNA4, IFNA5, IFNA6, IFNA7, IFNA8, IFNAR1, IFNAR2, IFNB1, IFNG, IFNGR1, IFNGR2, IKBKB, IKBKG, ILF2, ILF3, IP6K2, IRF1, IRF2, IRF3, IRF4, IRF5, IRF6,
IRF7, IRF8, IRF9, ISG15, ISG20, JAK1, JAK2, KPNA1, KPNA2, KPNA3, KPNA4, KPNA5, KPNA7, KPNB1, MAP2K6, MAPK1, MAPK3, MAPT, MAVS, MID1, MT2A, MX1, MX2, NCAM1, NCK1,
NDC1, NEDD4, NPM1, NUP107, NUP133, NUP153, NUP155, NUP160, NUP188, NUP205, NUP210, NUP214, NUP35, NUP37, NUP42, NUP43, NUP50, NUP54, NUP58, NUP62, NUP85, NUP88, NUP93, NUP98, OAS1,
OAS2, OAS3, OASL, PDE12, PGGT1B, PIAS1, PIM1, PIN1, PLCG1, PML, POM121, POM121C, PPM1B, PPP2CA, PPP2CB, PPP2R1A, PPP2R1B, PPP2R5A, PRKCD, PRKRA, PSMB8, PTAFR, PTPN1, PTPN11, PTPN2,
PTPN6, RAE1, RAF1, RANBP2, RIGI, RNASEL, RPS10, RPS11, RPS12, RPS13, RPS14, RPS15, RPS15A, RPS16, RPS17, RPS18, RPS19, RPS2, RPS20, RPS21, RPS23, RPS24, RPS25, RPS26, RPS27,
RPS27A, RPS27L, RPS28, RPS29, RPS3, RPS3A, RPS4X, RPS4Y1, RPS4Y2, RPS5, RPS6, RPS7, RPS8, RPS9, RPSA, RSAD2, SAMHD1, SEC13, SEH1L, SFN, SKP1, SMAD7, SNCA, SOCS1, SOCS3,
SP100, SPHK1, STAT1, STAT2, STAT3, SUMO1, TARBP2, TP53, TPR, TRIM10, TRIM14, TRIM17, TRIM2, TRIM21, TRIM22, TRIM25, TRIM26, TRIM29, TRIM3, TRIM31, TRIM34, TRIM35, TRIM38, TRIM45, TRIM46,
TRIM48, TRIM5, TRIM6, TRIM62, TRIM68, TRIM8, TUBA1A, TUBA1B, TUBA1C, TUBA3C, TUBA3D, TUBA3E, TUBA4A, TUBA4B, TUBA8, TUBAL3, TUBB1, TUBB2A, TUBB2B, TUBB3, TUBB4A, TUBB4B, TUBB6, TUBB8, TUBB8B,
TYK2, UBA52, UBA7, UBB, UBC, UBE2E1, UBE2I, UBE2L6, UBE2N, USP18, VCAM1, XAF1, YBX1

Gene set: REACTOME_INTERFERON_SIGNALING
Interferon Signaling
Exact source: R-HSA-913531
